Organism: Homo sapiens
Source: Harmonizome dataset DisGeNET Gene-Disease Associations
Set type: disease
Association: gene-disease associations curated from genetic association studies
Measurement: genetic association by data aggregation from genome-wide association and other genetic association studies

Genes (248):
SEMA3E, HPSE2, ARID1A, CCL2, ATP5F1B, CHST14, MAP3K7, DYNC2I1, B3GLCT, MAP2K1, RBM10, NBN, PEX6, MAP2K2, PLG, IDH2, GSS, DLG1, TP63, ACTG2, PLD1, WASHC5, TBC1D24, BRAF, TFAP2A,
SHH, SOX9, FBN1, SCN7A, PTPN22, CISH, GEMIN4, KCNAB2, SCT, RAP1B, NFIA, PEX11B, EPHA7, SPART, SMARCB1, PLEC, RAB3GAP2, EYA1, TXN, SERPINE2, PIGO, CTLA4, EGR1, CLMP, CHN1,
CD68, DPF2, RAB18, ACE, ETFB, TAPT1, GDF15, SKI, LTBP4, CHRM3, NAGLU, PEX2, SETBP1, GPC4, WFS1, ATRX, OFD1, PIGW, RERE, OSR1, FOXF1, DYNC2H1, SEMA3A, PEX13, ABCC6,
GABRD, STRA6, EGF, MKKS, ZIC3, KANSL1, KIAA0753, SPG7, BCOR, ROR2, AHR, PEX10, ARID1B, UBR1, SMARCA4, C12orf57, PEX5, SOCS1, TRRAP, LRIG2, PEX12, AMBP, AQP2, FLNA, CENPF,
MYMK, BMP4, TGFB1, SIX5, FGFR1, NCAPG2, ACTB, VEGFA, TBXAS1, KCNMA1, VWF, PGAP2, IL1B, NSDHL, CHD7, KRAS, AQP1, HLA-DPB1, GLI3, SMARCE1, PORCN, HLA-DPA1, SLC12A3, MASP1, TBX1,
MAGEL2, RAP1A, ERBB3, CTNNB1, FMN2, G6PC3, NRIP1, RASSF1, ASXL1, ZCCHC14, NXN, ZEB2, DVL3, SALL4, ACTG1, SIX1, TNF, TBX18, HAVCR1, GATA6, C16orf95, PRDM16, PIGQ, ARL3, SOCS3,
TBC1D20, CPT2, MYH10, PIGL, DYNC2I2, FLI1, KAT6B, PEX14, PTGS2, GRIA3, KCNJ1, RAB3GAP1, WDR35, NPS, CYP1A1, PTGES, OGA, KAT6A, PIGY, CASP3, ALB, PEX1, ARID2, CDKN1C, LIG4,
CCBE1, HCN3, EHMT1, FOLH1, CRTAP, PIGV, NAA10, CRP, CST3, EBP, MYRF, HYLS1, PGAP3, NSUN2, ARNT2, CLCNKB, IARS1, MECP2, NBAS, FGFR2, PIEZO2, GATA3, SOX4, PEX3, PEX19,
SOX11, SOX17, PTGER1, KDM6A, FANCB, RAD51C, POLR3A, COG1, SMARCC2, CDC42, KMT2D, PPP3CA, GNB1, BNC2, EPHA4, APC, PRTN3, PIGN, GPC3, USP9X, CTSS, RAB23, PTCH1, PEX26, RECQL4,
XDH, TBX15, SHANK3, PEX16, PACS1, UPK1B, ATP7A, B3GNT1, HOXD13, POLE, COG7, DVL1, GATA2, VNN1, CCDC22, MBTPS2, IFT80, WNT5A, SPINK5, ITGB4, LCN2, ITGA6, DHCR7

Gene set: Hydronephrosis
Link: https://www.disgenet.org/browser/0/1/0/C0020295
